Organism: Homo sapiens
Source: Probes & Drugs

Targets (7):
- GRIN1 (glutamate ionotropic receptor NMDA type subunit 1): biochemical pActivity 5.27
- GRIN2A (glutamate ionotropic receptor NMDA type subunit 2A): biochemical pActivity 5.27
- GRIN2B (glutamate ionotropic receptor NMDA type subunit 2B): biochemical pActivity 5.27
- GRIN2C (glutamate ionotropic receptor NMDA type subunit 2C): biochemical pActivity 5.27
- GRIN2D (glutamate ionotropic receptor NMDA type subunit 2D): biochemical pActivity 5.27
- GRIN3A (glutamate ionotropic receptor NMDA type subunit 3A): biochemical pActivity 5.27
- GRIN3B (glutamate ionotropic receptor NMDA type subunit 3B): biochemical pActivity 5.27

Compound: (D)-Ala-Pro-Glu
